Placental Insufficiency
Homo sapiens, DisGeNET, all sources

UMLS: C0032051
Class: Disease or Syndrome

Score 0.1 to 0.3 (9):
EMP2, AGTR1, CYP19A1, GRIN1, GRIN2A, GRIN2B, PDX1, ITGA2, PPARGC1A

Score below 0.1, mostly text-mined (36):
IGFBP1, VEGFA, AFP, ANXA5, DLX3, DUSP9, EPO, F5, FGR, FPR2, HIF1A, HMOX1, IGF1, IL1B, KDR, LEP, CITED1, NFE2, SERPINE1, PAPPA, PGF, PON1, SLC2A1, SRY, TERC,
THBD, TSPY1, UROD, VWF, LGALS13, IL23A, SENP2, ESX1, HTRA3, TSPY3, TSPY10
